TMEM154
Homo sapiens, miEAA, miRTarBase mature

microRNAs (84):
- hsa-miR-1200
- hsa-miR-125a-3p
- hsa-miR-1281
- hsa-miR-1297
- hsa-miR-16-5p
- hsa-miR-1915-3p
- hsa-miR-193b-5p
- hsa-miR-197-3p
- hsa-miR-1976
- hsa-miR-26a-5p
- hsa-miR-26b-5p
- hsa-miR-3117-5p
- hsa-miR-3170
- hsa-miR-3187-3p
- hsa-miR-335-5p
- hsa-miR-3663-5p
- hsa-miR-3670
- hsa-miR-3672
- hsa-miR-371a-5p
- hsa-miR-371b-5p
- hsa-miR-372-5p
- hsa-miR-373-5p
- hsa-miR-377-5p
- hsa-miR-378a-5p
- hsa-miR-3922-5p
- hsa-miR-3934-3p
- hsa-miR-3934-5p
- hsa-miR-4279
- hsa-miR-4293
- hsa-miR-4324
- hsa-miR-4433a-3p
- hsa-miR-4435
- hsa-miR-4465
- hsa-miR-4537
- hsa-miR-455-3p
- hsa-miR-4701-5p
- hsa-miR-4716-5p
- hsa-miR-4722-3p
- hsa-miR-4726-3p
- hsa-miR-4740-3p
- hsa-miR-4755-3p
- hsa-miR-4768-3p
- hsa-miR-4781-3p
- hsa-miR-4786-5p
- hsa-miR-5092
- hsa-miR-544b
- hsa-miR-548as-3p
- hsa-miR-548c-3p
- hsa-miR-548e-5p
- hsa-miR-548s
- hsa-miR-5571-5p
- hsa-miR-5585-3p
- hsa-miR-570-3p
- hsa-miR-588
- hsa-miR-6086
- hsa-miR-6131
- hsa-miR-616-5p
- hsa-miR-640
- hsa-miR-6499-3p
- hsa-miR-6513-3p
- hsa-miR-6516-5p
- hsa-miR-660-3p
- hsa-miR-6727-3p
- hsa-miR-6747-3p
- hsa-miR-6764-5p
- hsa-miR-6767-3p
- hsa-miR-6771-3p
- hsa-miR-6778-3p
- hsa-miR-6790-3p
- hsa-miR-6791-3p
- hsa-miR-6821-3p
- hsa-miR-6829-3p
- hsa-miR-6840-3p
- hsa-miR-6843-3p
- hsa-miR-6848-3p
- hsa-miR-6849-3p
- hsa-miR-6854-5p
- hsa-miR-6855-5p
- hsa-miR-6864-3p
- hsa-miR-6869-5p
- hsa-miR-6890-5p
- hsa-miR-764
- hsa-miR-769-5p
- hsa-miR-8062
